tumor necrosis factor receptor superfamily binding
Bos taurus, Gene Ontology annotations

Binding to a member of the tumor necrosis factor receptor superfamily.

Identifier: GO:0032813
Synonyms: TNF receptor superfamily binding
Parent terms: is a cytokine receptor binding
Child terms with annotated genes: death receptor binding (4); tumor necrosis factor receptor binding (23); CD40 receptor binding (2); CD27 receptor binding (1)
Aspect: molecular function
Evidence codes: IBA biological aspect of ancestor; IEA electronic annotation

Genes annotated directly (2):
- TNFSF4 (TNF superfamily member 4): enables, IBA
- TNFSF9 (TNF superfamily member 9): enables, IEA; IBA

Genes annotated directly: enables, IEA (4):
- FADD (Fas associated via death domain)
- TNFSF11 (TNF superfamily member 11)
- TNFSF18 (TNF superfamily member 18)
- TRAF2 (TNF receptor associated factor 2)

Further genes annotated to more specific terms (21):
CD40LG, CD70, EDA, FASLG, LTA, LTB, NOL3, RIPK1, SIVA1, TNF, TNFSF10, TNFSF12, TNFSF13, TNFSF13B, TNFSF14, TNFSF15, TNFSF8, TRAF1, TRAF3, TRAF5, TRAF6
